# ZNF592 (zinc finger protein 592)

Organism: Homo sapiens
Source: ChEA3, Enrichr query co-occurrence library
Content: the 300 genes that most often appear with the factor in gene lists submitted for enrichment analysis

Co-occurring genes (298):
NCOA3, SRCAP, AHNAK, PDPK1, CREBBP, TRAF3, PXDN, CTDSP2, LRIG1, NCOR2, ARID1A, SRRM2, GNPDA1, KMT2A, PLEC, HOOK2, SPEN, POLR1G, EP300, EGR1, BAZ2A, HHAT, CIC, PKN1, RERE,
KMT2B, ANKRD11, PITRM1, BRD4, ZNF609, MRTFA, LMNA, AURKB, DDR2, ZMYND8, PRRC2B, PRKCSH, NFIC, JUN, BHLHE40, POGZ, HUWE1, JUNB, HCFC1, LARP1, MYH9, ZMIZ1, WNK1, RREB1, EPRS1,
NUMA1, IRF2BP2, PKM, PRRC2A, FANCA, RPRD2, KDM2A, FLNB, MIDEAS, DNPEP, BCL9L, NIPBL, SMARCC2, KLF6, UBR4, CHD4, KMT2D, KDM6B, ARID1B, AKAP13, PML, DYNC1H1, MELTF, GATAD2A, ZFHX3,
MKNK2, UBTF, MEF2D, IGF1R, SPTBN1, PTPRF, CHD2, EFNA2, POLR1B, PRNP, MYO9B, BPTF, ATXN2L, TRIO, CELSR1, SMAD3, NCOR1, KHSRP, FEM1C, LRRFIP1, ACTB, RNASE12, TNRC6B, WASF2, GATAD2B,
POLR2A, ILF3, SIN3A, LASP1, ITPR3, HOOK1, EP400, FOSL2, FOXK1, FLNA, ZBTB7A, MRPS7, RNF213, ARHGEF2, ZFP36L1, MECP2, PHF12, FASN, CHD3, ITM2C, ZC3H18, SEC16A, DDX21, AFF4, MPRIP,
ABCB1, SPTAN1, UBAP2L, ZNF687, CDKN1A, TRIM8, USP24, KMT2C, ZC3H4, IRS2, SF3A1, PPP1R10, SEMA4B, GSE1, MCL1, SETD1A, SCAF4, PIGU, DIDO1, KAT6A, SLC7A5, CD44, HNRNPU, ETV6, SLTM,
PRPF8, SMARCA4, SQSTM1, PHF21A, RBBP6, MKI67, BCLAF1, SP1, MARK2, DHX8, ZFP36L2, LCOR, SOS1, SRRM1, DDOST, MYO5A, RHOB, BRD2, INTS1, SYMPK, MLF2, NAV2, BCOR, SUPT6H, ATXN2,
TRAPPC9, CHD6, MLXIP, TRRAP, PTBP1, GTF3C1, ETS1, TLE3, PIK3R1, EPB41L1, MAVS, ASXL1, STIM1, TRIM28, FGFR1, HSPA8, C1D, DDX17, SLC38A2, EIF4G1, RANBP3, RALY, PUM2, MTA1, OSBP,
GBF1, CHD7, THRAP3, KLF13, HOOK3, VCL, RUNX1, EEF2, INPPL1, CUX1, ACTN4, MED12, USP36, NFATC3, ZYX, SETD2, SON, PI4KA, SFSWAP, AHDC1, DLEC1, TCF12, DOT1L, TSC2, B2M,
MACF1, ARHGAP35, TJP1, MTMR3, GPATCH8, CMIP, RAB11FIP1, PLXNB2, IQSEC1, ANXA11, PRRC2C, VIM, ADAR, FUBP1, HIPK2, MYC, HNRNPUL1, DHX15, EHMT1, BOD1L1, WIZ, DST, SNRNP200, ADNP, LUZP1,
TNRC18, SLC1A5, ANXA2, SPAG9, ZNF106, ARID3B, TNS1, MRPS12, TACC1, TCF20, NDST1, TCOF1, PACS1, SLC22A5, NR5A1, JUND, UBE3A, UPF1, DPYSL2, BCR, GIT1, RBCK1, NOTCH2, SZT2, YY1,
CDK13, DENND4B, VPS13D, PNISR, NOL6, SLC6A4, ATN1, SMG1, FURIN, IRF1, ERBIN, TCF7L2, MAP4, EPHA2, EEIG1, HDLBP, CNOT12, RBM33, SORL1, PIEZO1, GNB1, FOXP1, CHERP
